GNS
Homo sapiens, miEAA, miRTarBase mature

microRNAs (60):
- hsa-miR-103a-3p
- hsa-miR-106a-5p
- hsa-miR-106b-5p
- hsa-miR-107
- hsa-miR-17-5p
- hsa-miR-181a-5p
- hsa-miR-181b-5p
- hsa-miR-181c-5p
- hsa-miR-181d-5p
- hsa-miR-1827
- hsa-miR-20a-5p
- hsa-miR-20b-5p
- hsa-miR-23b-3p
- hsa-miR-25-5p
- hsa-miR-3190-3p
- hsa-miR-335-5p
- hsa-miR-340-3p
- hsa-miR-3612
- hsa-miR-3664-3p
- hsa-miR-3689d
- hsa-miR-3944-5p
- hsa-miR-4252
- hsa-miR-4282
- hsa-miR-4433a-3p
- hsa-miR-4519
- hsa-miR-4537
- hsa-miR-455-3p
- hsa-miR-4695-5p
- hsa-miR-4722-5p
- hsa-miR-4760-3p
- hsa-miR-4768-3p
- hsa-miR-484
- hsa-miR-495-5p
- hsa-miR-510-5p
- hsa-miR-512-5p
- hsa-miR-519a-3p
- hsa-miR-519b-3p
- hsa-miR-519c-3p
- hsa-miR-519d-3p
- hsa-miR-520d-5p
- hsa-miR-524-5p
- hsa-miR-526b-3p
- hsa-miR-548az-5p
- hsa-miR-548t-5p
- hsa-miR-5690
- hsa-miR-6134
- hsa-miR-6499-3p
- hsa-miR-650
- hsa-miR-6516-5p
- hsa-miR-658
- hsa-miR-664a-3p
- hsa-miR-665
- hsa-miR-6771-3p
- hsa-miR-6808-5p
- hsa-miR-6827-3p
- hsa-miR-6840-3p
- hsa-miR-6851-5p
- hsa-miR-6893-5p
- hsa-miR-93-5p
- hsa-miR-940
